# Thyroid carcinoma

Organism: Homo sapiens
Source: DisGeNET, all sources
Class: Neoplastic Process

Score 0.3 or more (44):
- RET (ret proto-oncogene)
- BRAF (B-Raf proto-oncogene, serine/threonine kinase)
- TP53 (tumor protein p53)
- TSHR (thyroid stimulating hormone receptor)
- KRAS (KRas proto-oncogene, GTPase)
- HRAS (HRas proto-oncogene, GTPase)
- PTEN (phosphatase and tensin homolog)
- PRKAR1A (protein kinase cAMP-dependent type I regulatory subunit alpha)
- DICER1 (dicer 1, ribonuclease III)
- CXCL8 (C-X-C motif chemokine ligand 8)
- PIK3CA (phosphatidylinositol-4,5-bisphosphate 3-kinase catalytic subunit alpha)
- PPARG (peroxisome proliferator activated receptor gamma)
- SLC5A5 (solute carrier family 5 member 5)
- TERT (telomerase reverse transcriptase)
- CCND1 (cyclin D1)
- MTOR (mechanistic target of rapamycin kinase)
- HIF1A (hypoxia inducible factor 1 subunit alpha)
- NCOA4 (nuclear receptor coactivator 4)
- PTGS2 (prostaglandin-endoperoxide synthase 2)
- TNF (tumor necrosis factor)
- IL6 (interleukin 6)
- NRAS (NRAS proto-oncogene, GTPase)
- RAP1GAP (RAP1 GTPase activating protein)
- TPM3 (tropomyosin 3)
- CDKN1B (cyclin dependent kinase inhibitor 1B)
- CCL2 (C-C motif chemokine ligand 2)
- CDH1 (cadherin 1)
- IL1B (interleukin 1 beta)
- ENPP2 (ectonucleotide pyrophosphatase/phosphodiesterase 2)
- TSC2 (TSC complex subunit 2)
- CSF2 (colony stimulating factor 2)
- CXCL10 (C-X-C motif chemokine ligand 10)
- RXRA (retinoid X receptor alpha)
- PRDM2 (PR/SET domain 2)
- EPO (erythropoietin)
- EPOR (erythropoietin receptor)
- MSH6 (mutS homolog 6)
- HPGD (15-hydroxyprostaglandin dehydrogenase)
- IFNA2 (interferon alpha 2)
- PDGFA (platelet derived growth factor subunit A)
- TPR (translocated promoter region, nuclear basket protein)
- BRD4 (bromodomain containing 4)
- PTGES2 (prostaglandin E synthase 2)
- TCF7L1 (transcription factor 7 like 1)

Score 0.1 to 0.3 (48):
FOXE1, TG, SLC26A4, ATM, FAS, CHEK2, NRG1, SMAD3, WRN, KEAP1, PTCSC2, AKT1, APC, FASLG, BMPR1A, CALCA, CASP10, CDKN2A, CTNNB1, EGFR, F9, FOXI1, KCNJ10, LGALS3, PIK3CB,
PIK3CD, PIK3CG, PRKCD, TAS2R38, PTCH1, TGFB1, NKX2-1, TPO, VEGFA, PAX8, CCDC6, RASGRP1, RASSF1, GREM1, SGSM3, TPCN1, EPB41L4A, CDC73, PCNX2, HT, LRRC34, DIRC3, LOC110806263

Score below 0.1, mostly text-mined (1083):
BCL2, IGF1, NTRK1, MAPK1, XRCC1, CD274, ERBB2, FN1, MMP2, MAP2K7, THBS1, MIR146B, ALK, CYP19A1, EGF, EPHB2, FGFR2, GSTT1, MET, STAT3, THRB, TTF1, PROM1, RUNX2, CD44,
DPP4, GSTM1, NME1, NOTCH1, RAF1, RELA, S100A4, SYT1, XRCC3, SMUG1, GORASP1, WNK1, EZH2, GDF1, GSTP1, IDH1, KRT19, MMP9, MTHFR, MUC1, MYC, NFE2L2, NFKB1, RNH1, SLC2A1,
SST, TIMP1, HMGA2, TNFSF10, YAP1, PPP1R13L, CBX7, SHC3, MIR126, MIR221, PTCSC3, PARP1, ALB, BDNF, PTTG1IP, CD40, CDK2, CYP1A1, ECM1, FHIT, GABPA, HABP2, HMGA1, FOXA1, ICAM1,
IL10, KDR, LCN2, LOX, MT-CO2, PCNA, MAP2K1, RARB, ZEB1, TWIST1, VEGFC, TMSB10, IL32, UBE2C, ZHX2, MMRN1, ZNF395, MIR146A, MIR222, MTCO2P12, CASR, CCND2, ADGRE5, CDK4, CDKN1A,
CCR6, MAP3K8, DECR1, EDN1, EDNRA, EIF1AX, ESR1, FAP, FGF2, FOLH1, FUCA1, GNB3, HSP90AA1, IDH2, IFI27, IGF1R, MLH1, MMP1, PAK1, ABCB1, PKM, PSMD9, PTH, PTPN11, PTPRJ,
RAD51, SAI1, SDHB, SDHD, SPP1, STK4, STK11, TP73, VDR, RASAL1, BECN1, IQGAP1, SPHK1, SLIT2, BAG3, ZNRD2, TXNRD2, DCTN6, PATZ1, SOSTDC1, HPGDS, ADGRE2, NOX4, TMED7, FBLIM1,
TMPRSS4, TCIM, GOPC, NDRG2, ARHGAP24, AFAP1-AS1, SLCO6A1, PRIMA1, SNHG15, TICAM2, GSTK1, MALAT1, MIR148A, MIR150, MIR17, MIR205, MIR21, UCA1, HOTAIR, TMC6, TMED7-TICAM2, H3P23, H3P10, NAT2, ABL1,
ACTB, PARP4, GRK2, ANPEP, ANXA5, APRT, BUB1, BUB1B, CASP3, CAV1, CCK, CDH6, CDH16, CDK5, CDKN2B, CCR7, CTLA4, CYP3A4, CYP24A1, RCAN1, DUSP6, EIF4E, ESR2, ETV6, PTK2B,
FGFR4, FOXO3, FOS, FOSB, GAS6, GOT2, GPER1, CXCL1, GSTM2, H2AX, HDAC2, HGF, HLA-G, HNRNPD, TNC, IGF2, IGFBP7, IL1A, IL4, CXCR1, IDO1, JUND, KIT, LAMB3, LEP,
LGALS1, LMNA, LPA, TACSTD2, EPCAM, SMAD4, MBL2, MDM2, MEN1, MFAP1, MGMT, MMP14, MST1, NTRK3, PDCD1, PDGFRA, PGF, SERPINB5, POMC, POU5F1, PRKAA1, PRKAA2, PRKAB1, MAPK3, MAPK8,
EIF2AK2, PROX1, PTGDS, NECTIN1, RLN2, RPE65, SNAI2, SNAI1, SOD3, STC1, STRN, TAF1, TFF3, THRA, TIMP3, TIMP4, SEC62, TP53BP1, TXN, UBE2N, UVRAG, VCP, VIM, WT1, XRCC5,
CXCR4, BAP1, PPM1D, TP63, PTCH2, INPP4B, ARHGEF7, PTTG1, KL, NAPSA, GDF15, NR1D1, HDAC9, AKT3, PDZK1IP1, PSME3, CIB1, TXNIP, PDPN, POSTN, WDR3, CKAP4, SMG1, SIRT3, SIRT1,
HIPK2, LINC00312, DUOX2, ASCC1, ZMYND10, KRT20, SLC12A9, SMURF1, FSD1, MUL1, FSD1L, SNHG7, MTDH, NIBAN1, LRRK2, CCDC80, KLB, SLC5A8, DACT2, FLCN, NEAT1, LINC01194, MIR143, MIR182, MIR19A,
MIR20A, MIR204, MIR27A, MIR34B, NRARP, MIR338, MIR375, MIR497, MIR524, POU5F1P3, POU5F1P4, MIR625, VTRNA2-1, KLLN, MIR3666, H3P40, ABO, ACACA, ACR, ACP1, ACVR1B, AFM, AHR, ALDH1A1, ALOX12,
ALOX15, AMBP, AMH, AMPD1, ANXA1, ANXA6, APOB, KLK3, AQP3, AQP4, AR, ARAF, ARG1, ARG2, RHOA, ARR3, ARSA, ASAH1, ATF1, ATIC, ATP5F1E, BAAT, BAX, BCAT2, CEACAM1,
BID, BLM, BMP1, BMP4, BNIP3, BRCA2, BSG, KLF5, BTG1, TSPO, GAS8-AS1, CA12, DDR1, CAMP, CASP8, CAT, RUNX3, CCKBR, CCNG2, CD3D, MS4A1, CD34, CD40LG, CD63, CD68,
CD74, CDH5, CDH17, CDKN1C, CDSN, CEACAM5, CETN1, RCC1, CLU, CNTN1, COL1A1, COL11A2, COX8A, CPOX, ATF2, CREBBP, CRIP1, CRIP2, CRK, CRYGD, CRYZ, MAPK14, CSE1L, CSF1, CSF1R,
VCAN, CTAG1B, CCN2, CTSB, CXADR, ACE, AKR1C2, DDIT3, DDT, CYB5R3, NQO1, DIAPH1, DMBT1, SARDH, DNMT1, DNMT3A, DPEP1, DR1, DUSP4, DUSP5, EFNB2, ELAVL1, ELF3, ELK1, ELN,
EPAS1, ERCC2, ERCC5, ETFA, ETS1, EWSR1, FABP4, FBN1, FGF3, FGF13, FGFR1, FH, FOXM1, FLT3, FRA16D, FYN, G6PD, GAP43, GAPDH, GDNF, GEM, GH1, GHRH, GHSR, GJB3,
GPC3, GLB1, GNAS, GPD2, GPLD1, GPX1, GPX3, GRB14, GYPA, HDAC1, HLA-C, HLA-DQA2, HLA-DRB6, HLA-DRB9, MR1, HMGB1, HMOX1, NR4A1, HNRNPF, HOXC10, HPT, HSF2, HSPA5, HSPA9, ID1,
ID3, IDUA, IFNA1, IFNA13, IFNG, IGFBP1, IGFBP4, CCN1, IGSF1, IL1R1, IL2, CXCR2, IL13RA2, IL17A, IL18, ILK, INSL3, INSR, IRAK1, IRF5, IRS1, ITGA3, ITGAM, JUN, JUNB,
CD82, KIR2DS5, KIR3DL1, KISS1, KNG1, KIF22, L1CAM, LASP1, LDHA, LETM1, LIG4, LIMK1, LOXL2, LRP1, LRP4, LTBP2, BCAM, MC1R, MCL1, MCM7, KITLG, MKI67, MLF1, MME, MMP7,
MMP11, MRC1, ABCC1, CITED1, MT1A, MT1G, MT1M, MT-CO1, MT-ND1, MYO1F, MUTYH, MVD, MYCN, MYH9, NCAM1, NFIL3, NGF, NNMT, NOTCH3, NOVA1, NRCAM, TNFRSF11B, OXA1L, PA2G4, PAEP,
PAM, REG3A, PRKN, PCBP1, SERPINA5, PDK1, PDPK1, PECAM1, PEG3, PFKFB3, PGR, SERPINA1, PITX2, PLG, PLK1, POU5F1B, PPL, PPP6C, PRKCA, PRKCB, PRKCQ, PRKDC, MAPK4, PRL, PTGS1,
PTMA, PTMAP4, PTMS, PTPN2, PTPRF, RAC2, RAD52, RAP1B, RARA, RASGRF1, RBBP4, RBMY1A1, RBP2, OPN1LW, REN, RGS4, RNASE1, RNASE3, ABCE1, ROS1, RPL29, RPL36A, RPS27, RREB1, RXRB,
RYR2, S100A1, SORT1, S100A8, S100A9, S100A10, S100A12, S100B, SCD, SCN10A, CCL15, CCL20, SDC4, CXCL12, SGK1, SCG5, SHH, SKP2, SLC1A3, SLC6A9, SLC7A1, SLC16A2, SLIT3, HLTF, SOAT1,
SORD, SOX2, SOX9, SOX11, SOX15, SPARC, SPG7, SRC, SRP72, SSTR2, SSTR3, SSX2, ST13, STK3, TBX1, TAFAZZIN, TBX15, HNF1A, TCF3, TCP1, TEK, TEP1, TFAP2B, NR2F1, TGFBR2,
TIAM1, TIMP2, CRISP2, TRPC1, TSC1, TSG101, TTK, TUFT1, TXNRD1, UCHL1, UPP1, USF1, USF2, VDAC1, VHL, EZR, VTN, WIPF1, XIST, XRCC2, XRCC4, YES1, YY1, ZIC1, ZNF20,
BTG2, IL1R2, AIMP2, SHOC2, FOSL1, IFT88, GPR68, SLC7A5, TKTL1, FZD4, FZD8, RECK, CAVIN2, TTF2, AGPS, BHLHE40, MADD, NCOA1, PDE5A, PEA15, CDC23, MBTPS1, RAB11A, NRP2, KSR1,
AKAP4, FCGBP, ENDOU, SOCS3, SPAG9, CLDN1, SLC16A4, SLC16A3, CCNE2, BUB3, AURKB, XPR1, PDLIM7, STK17B, S1PR2, MMP20, TRIP13, UBE4A, COX5A, GRAP2, ABCG2, GSTO1, MAP4K4, ATG5, CLOCK,
CREB5, RASSF2, EIF4A3, BMS1, TOMM20, PJA2, ZBTB5, GOLGA5, FGF19, MED12, NR1I3, RBX1, REC8, HDAC6, HUWE1, TRAP1, NAMPT, AKAP9, TRIM13, CTDSPL, SPRY2, RAMP1, TFG, KLF2, CITED2,
NDRG1, BASP1, RAPGEF3, C1D, TIMM44, HMGN4, SEC23B, NPC2, AHSA1, IGF2BP3, HPSE, LILRB1, HCP5, GADD45G, CBX1, SDS, OGFR, RAPGEF4, CORO1A, RNF139, SLCO2B1, CRIPTOP6, COPZ1, PLA2R1, DKK1,
KDM1A, TBC1D9, RRS1, NEMP1, SASH1, SIRT4, ANGPTL2, CBX5, TNFRSF13B, LPAR3, SNHG1, PPP1R15A, TRIM29, PRDX5, TMT1A, ABI3BP, RNF19A, POT1, LRIG1, POLDIP2, NOC2L, FGF21, EHF, FOXD3, NOX1,
LAT, TSPAN13, DKK3, SNX5, IL37, RGCC, SETD2, PYCARD, TFCP2L1, OBP2A, SPANXA1, STOML2, DELEC1, IL22, F11R, FOXP3, NDUFA13, SDF4, ABI3, PHF20, HOOK1, REV1, CXXC5, SIRT7, IL23A,
GINS2, CMPK1, WWOX, FXYD5, CPSF2, ERRFI1, MIEF1, SLC35F2, TRIM44, GATAD2A, SYTL2, RASIP1, TUG1, ATG16L1, PIWIL2, IMP3, ZNF654, FBXW7, HEMGN, LGR4, MEG3, ZNF331, SAGE1, IL17RB, HIF1AN,
MREG, WDR11, ATF7IP, AGK, TMEM184C, PAG1, CPAP, USE1, PCBP4, SLURP1, PELI1, AICDA, INTS2, XPO5, SRGAP1, MIB1, SEMA6A, KLHL14, NCOA5, ANKRD36B, HAMP, CXCL16, IL21, ACE2, RXFP1,
LGR6, ALX4, GAS5, C14orf93, TINAGL1, SOX17, HHIP, INF2, CREB3L2, MARCKSL1, GATM, ZFP69B, UBE2Z, GGCT, MAPKAP1, BHLHE41, TCTN1, RHBDF2, VTCN1, TCEAL4, WLS, FHOD3, PPP1R2C, ULBP2, LIMD2,
MAP1LC3B, SPRY4, RASSF5, FAM107B, ITCH, MRO, ZNRF3, ING5, PROK1, CARD11, HOPX, AFAP1L2, SPZ1, FOXD2-AS1, RTN4IP1, MASTL, MIR22HG, SSH2, FGD3, DNER, PKHD1L1, PRDM6, PRRT2, CYTOR, LINC00313,
LMTK3, VASN, LRG1, MRGPRX3, MRGPRX4, EXOSC6, KLF17, CMPK2, PPARGC1B, GPR151, MIB2, MUC15, SPC24, HORMAD2, CBLL2, DEUP1, OXER1, ZCCHC12, ZNF367, TMT1B, PRSS55, ANO5, DIPK2A, USF3, UNC5B,
MPEG1, GPRC6A, CTAG1A, CASC2, MRGPRX1, ATG9B, CLEC4D, RSPO2, ZNF677, RBMY2DP, BMP8A, RBMY1D, IYD, LINC00511, MIRLET7C, MIR100, MIR106A, MIR106B, MIR122, MIR125A, MIR130B, MIR132, MIR136, MIR137, MIR139,
MIR145, MIR154, MIR15A, MIR15B, MIR18A, MIR184, MIR195, MIR196A2, MIR197, MIR199B, MIR206, MIR211, MIR212, MIR214, MIR217, MIR218-1, MIR218-2, MIR23B, MIR25, MIR26B, MIR296, MIR299, MIR30A, MIR30D, MIR34A,
MIR7-1, MIR7-2, MIR7-3, NR2F1-AS1, VN1R17P, ZFAS1, GPR166P, MIR326, MIR330, MIR335, MIR340, MIR369, MIR370, MIR361, MIR383, DUXAP9, MIR429, MIR451A, MIR202, MIR510, MIR455, RASSF10, PARP4P2, LOC646736, NORAD,
CXADRP1, MIR539, MIR449B, MIR574, MIR584, MIR592, MIR622, MIR639, MIR650, SSX2B, UNC5B-AS1, MIR147B, MIR873, MIR1225, MANCR, MIR4319, LINC00673, PROX1-AS1, CCAT1, MICA, SPRY4-IT1, FALEC, OPCML-IT1, BANCR, LINC-ROR,
LINC00210, FOXD3-AS1, PANDAR, LINC01186, DARS1-AS1, LINC01410, SIRT1-AS, H3P47

UMLS: C0549473
